Organism: Mus musculus
Source: miEAA, miRWalk GO mature

microRNAs (20):
- mmu-let-7b-5p
- mmu-miR-124-3p
- mmu-miR-149-5p
- mmu-miR-15a-5p
- mmu-miR-17-5p
- mmu-miR-181a-5p
- mmu-miR-19b-3p
- mmu-miR-223-3p
- mmu-miR-24-3p
- mmu-miR-26a-5p
- mmu-miR-301b-3p
- mmu-miR-30e-5p
- mmu-miR-324-3p
- mmu-miR-340-5p
- mmu-miR-34b-5p
- mmu-miR-425-5p
- mmu-miR-541-5p
- mmu-miR-758-3p
- mmu-miR-7b-5p
- mmu-miR-9-5p

microRNA set: GO0005546 phosphatidylinositol 4 5 bisphosphate binding
